colon carcinoma
Rattus norvegicus, Alliance of Genome Resources disease annotations

A colon cancer that has material basis in abnormally proliferating cells derives from epithelial cells.

Identifier: DOID:1520
Synonyms: carcinoma of colon; colonic carcinoma
Parent terms: is a colon cancer; is a carcinoma
Child terms with annotated genes: colon adenocarcinoma (59)
Evidence codes: IDA direct assay; IEA electronic annotation; IMP mutant phenotype

Associated genes (26):
- Axin2 (axin 2): marker via orthology, IEA based on AXIN2 (Hsa)
- Braf (B-Raf proto-oncogene, serine/threonine kinase): implicated via orthology, IEA based on BRAF (Hsa)
- Calr (calreticulin): implicated via orthology, IEA based on CALR (Hsa)
- Crkl (CRK like proto-oncogene, adaptor protein): marker via orthology, IEA based on CRKL (Hsa)
- Cxcl6 (C-X-C motif chemokine ligand 6): implicated, IMP PMID:18413816
- Efnb2 (ephrin B2): implicated via orthology, IEA based on EFNB2 (Hsa)
- Flt3lg (Fms related receptor tyrosine kinase 3 ligand): implicated via orthology, IEA based on FLT3LG (Hsa)
- Foxa1 (forkhead box A1): marker via orthology, IEA based on FOXA1 (Hsa)
- Fut1 (fucosyltransferase 1): implicated, IMP PMID:9935164
- Fut2 (fucosyltransferase 2): implicated, IMP PMID:7525057
- Hpgd (15-hydroxyprostaglandin dehydrogenase): implicated via orthology, IEA based on HPGD (Hsa)
- Igf2r (insulin-like growth factor 2 receptor): marker via orthology, IEA based on IGF2R (Hsa)
- Kmt2d (lysine methyltransferase 2D): marker via orthology, IEA based on KMT2D (Hsa)
- Prf1 (perforin 1): implicated, IDA PMID:22420317
- RT1-Ba (RT1 class II, locus Ba): implicated via orthology, IEA based on HLA-DQA1 (Hsa)
- Slco1b2 (solute carrier organic anion transporter family member 1B2): marker via orthology, IEA based on SLCO1B3 (Hsa)
- Src (SRC proto-oncogene, non-receptor tyrosine kinase): marker via orthology, IEA based on SRC (Hsa)
- Tgfb1 (transforming growth factor, beta 1): marker via orthology, IEA based on TGFB1 (Hsa)
- Tgfb2 (transforming growth factor, beta 2): marker via orthology, IEA based on TGFB2 (Hsa)
- Tlr3 (toll-like receptor 3): marker via orthology, IEA based on TLR3 (Hsa)
- Tnfrsf17 (TNF receptor superfamily member 17): implicated via orthology, IEA based on TNFRSF17 (Hsa)
- Tnfrsf1a (TNF receptor superfamily member 1A): marker via orthology, IEA based on TNFRSF1A (Hsa)
- Tnfrsf1b (TNF receptor superfamily member 1B): marker via orthology, IEA based on TNFRSF1B (Hsa)
- Tyms (thymidylate synthetase): implicated via orthology, IEA based on TYMS (Hsa)
- Uba52 (ubiquitin A-52 residue ribosomal protein fusion product 1): marker via orthology, IEA based on UBA52 (Hsa)
- Vegfa (vascular endothelial growth factor A): implicated via orthology, IEA based on VEGFA (Hsa)

Further genes annotated to more specific terms (56):
Abhd5, Anxa7, Apc, Bax, Bax-ps2, Bcl2, Ca12, Chd4, Csf1r, Ctnnb1, Cyp24a1, Daxx, Eef2, Fech, Fosl1, Fosl2, Gata1, Gstk1, Gsto1, Gstp1, Gstt1, Hmgb1, Jak2, Kdm6a, Lox,
Map2k7, Mapk1, Mapk3, Mgmt, Mir155, Mmp2, Mmp9, Myd88, Nos2, Pcsk5, Pfas, Pik3ca, Pik3r3, Rac1, Rnaset2, Rnaset2-ps1, Runx1, Slc22a18, Smc2, Srsf4, Srsf5, Srsf6, Stat1, Stat3, Stat4,
Stat5a, Stat5b, Stat6, Tet2, Ubr5, Vegfc
